# increased circulating fibrinogen level

Organism: Mus musculus
Source: Mouse Genome Informatics, Mammalian Phenotype annotations of single-gene genotypes

greater levels in the blood of a globulin that is converted into fibrin by the action of thrombin in the presence of ionized calcium to produce coagulation of the blood

Genes whose perturbation gives this phenotype (3):
- Bmal1 (basic helix-loop-helix ARNT like 1): Bmal1<tm1Bra>/Bmal1<tm1Bra> PMID:21799179
- Hrg (histidine-rich glycoprotein): Hrg<tm1Wja>/Hrg<tm1Wja> PMID:15869579
- Plg (plasminogen): Plg<tm1Dco>/Plg<tm1Dco> PMID:20653841; Plg<tm1.1Fjc>/Plg<tm1.1Fjc> PMID:20653841

Identifier: MP:0012331
Synonyms: hyperfibrinogenaemia; hyperfibrinogenemia
Parent terms: is a abnormal circulating fibrinogen level; is a increased acute phase protein level; is a increased circulating protein level
